Organism: Homo sapiens
Source: Human Phenotype Ontology gene annotations

Genes with this phenotype in their diseases (20):
- TONSL (tonsoku like, DNA repair protein): SPONASTRIME dysplasia (ORPHA:93357, occasional); spondyloepimetaphyseal dysplasia, sponastrime type (OMIM:271510, 2/9)
- CHST3 (carbohydrate sulfotransferase 3): CHST3-related skeletal dysplasia (ORPHA:263463, very frequent); spondyloepiphyseal dysplasia with congenital joint dislocations (OMIM:143095, 9/9)
- RSPRY1 (ring finger and SPRY domain containing 1): Progressive spondyloepimetaphyseal dysplasia-short stature-short fourth metatarsals-intellectual disability syndrome (ORPHA:457395, frequent); progressive spondyloepimetaphyseal dysplasia-short stature-short fourth metatarsals-intellectual disability syndrome (OMIM:616723)
- NANS (N-acetylneuraminate synthase): spondyloepimetaphyseal dysplasia, Genevieve type (OMIM:610442)
- COMP (cartilage oligomeric matrix protein): Pseudoachondroplasia (ORPHA:750, occasional); pseudoachondroplasia (OMIM:177170); multiple epiphyseal dysplasia type 1 (OMIM:132400)
- MATN3 (matrilin 3): spondyloepimetaphyseal dysplasia, matrilin-3 type (OMIM:608728); multiple epiphyseal dysplasia type 5 (OMIM:607078)
- SLC35B2 (solute carrier family 35 member B2): leukodystrophy, hypomyelinating, 26, with chondrodysplasia (OMIM:620269, 1/2)
- EIF2AK3 (eukaryotic translation initiation factor 2 alpha kinase 3): Wolcott-Rallison syndrome (OMIM:226980)
- MMP13 (matrix metallopeptidase 13): spondyloepimetaphyseal dysplasia, Missouri type (OMIM:602111); Spondyloepimetaphyseal dysplasia, Missouri type (ORPHA:93356, frequent)
- COL9A1 (collagen type IX alpha 1 chain): epiphyseal dysplasia, multiple, 6 (OMIM:614135)
- KIF22 (kinesin family member 22): spondyloepimetaphyseal dysplasia with multiple dislocations (OMIM:603546)
- COL2A1 (collagen type II alpha 1 chain): Spondyloepiphyseal dysplasia congenita (ORPHA:94068, occasional); Spondyloepimetaphyseal dysplasia congenita, Strudwick type (ORPHA:93346, frequent)
- RMRP (RNA component of mitochondrial RNA processing endoribonuclease): anauxetic dysplasia 1 (OMIM:607095)
- COL9A3 (collagen type IX alpha 3 chain): epiphyseal dysplasia, multiple, 3 (OMIM:600969)
- TRIP11 (thyroid hormone receptor interactor 11): Odontochondrodysplasia 1 (OMIM:184260)
- SLC10A7 (solute carrier family 10 member 7): short stature, amelogenesis imperfecta, and skeletal dysplasia with scoliosis (OMIM:618363)
- COL9A2 (collagen type IX alpha 2 chain): epiphyseal dysplasia, multiple, 2 (OMIM:600204)
- AIFM1 (apoptosis inducing factor mitochondria associated 1): spondyloepimetaphyseal dysplasia, Bieganski type (OMIM:300232)
- RNU4ATAC: Lowry-Wood syndrome (OMIM:226960)
- TMEM67 (transmembrane protein 67): RHYNS syndrome (ORPHA:140976, frequent)

Further genes annotated to more specific terms (6):
BNIP1, MIR140, COL11A1, DLK1, MEG3, RTL1

Phenotype: Small epiphyses
Reduction in the size or volume of epiphyses.
Identifier: HP:0010585
Synonyms: Small end part of bone
Parent terms: is a Abnormal epiphysis morphology
Child terms with annotated genes: Small epiphyses of the phalanges of the hand (2); Small proximal tibial epiphyses (5)
